hsa-miR-3944-3p
Homo sapiens, Enrichr library TargetScan microRNA 2017

Set type: predicted targets of a microRNA
Resource: http://www.targetscan.org/

Genes (457):
LDLRAD2, CCDC32, AMIGO3, IGSF1, CLYBL, ZBTB2, C22orf23, YWHAH-AS1, PAGR1, ZNF704, ANAPC2, ZNF781, CHDH, SPATA13, DAPK3, AP2M1, NADK, COL12A1, RALBP1, FAM3A, HOXD3, GALNT16, WDR26, LPCAT1, LSG1,
IL31RA, ANXA2, GIPC3, CAPN10, INO80D, VANGL2, PRM2, ATG16L2, PRKCG, RAB11B, AGPAT3, TMPRSS3, AK1, TMEM114, ABTB3, MICOS10, CARD6, EFNA1, LZTS1, MCFD2, SH3PXD2A, MACROD2, GALNT2, HS6ST3, CSNK1E,
TRIM62, PRMT2IP, WDR33, PLA2G2F, ATG9A, LTBP1, CRB2, FSTL5, DENND2A, ELOVL7, AXIN1, ZNF764, BATF3, FAM153CP, ZNF695, MED29, ZNF445, OLFML3, VPS13D, XYLT2, MCF2L2, DUOX2, CDCA7, ALPP, FBLN1,
ANTXR1, ID4, SNX30, WWC1, LYNX1, BATF2, ATP9B, RAPGEF5, IDH3A, FOXL2, NTRK2, RAF1, GPSM1, ZNF618, HES7, AWAT2, IGDCC3, PRELID1, KCNK2, ZDHHC3, DMBX1, EIPR1, TNS3, PARVG, ASPH,
SUV39H1, HOXA4, HNF1B, WASF2, SLC34A1, TP73, SSH1, FAM3C, LGI3, INPPL1, VPREB1, PIGQ, CRTC3, KCP, C1QTNF8, TBC1D17, MRC2, STK32B, CDC14B, LRRC32, TEN1, MKI67, L1CAM, USP20, IER5,
CPTP, METAP1D, GPR153, CAMK2B, ARFGAP1, CITED4, RNF170, CAMKK1, FOXJ1, ZFYVE1, DUSP7, PRKAR1B, OTUD3, LMTK2, TSR1, SORCS2, TYROBP, WFS1, MAPT, PDXP, SLC39A14, RAB35, MASP1, NTN1, ARRDC5,
CLXN, STIMATE-MUSTN1, SPOCK2, ZNF512, DIAPH1, ZNF467, GJD3, LRP5L, PER2, BCAS1, SLA, DCAF7, UNC5A, RUSC2, MFSD2A, TPRG1, BAG1, TMEM8B, COX19, DSTYK, SP8, ICAM2, TNRC18, GNPTAB, PYCR2,
FCHO1, TXNDC16, RNF166, MPZL1, KCTD17, FBXO31, PIK3C2B, PITRM1, CPSF7, HTRA3, PMP22, KIF26B, GLB1L2, PSMF1, FOXN3, LCN2, CBX6, CREBBP, RPTOR, GREM2, TRIM31, HSPG2, APBB2, ZNF707, NLE1,
AKT3, CD300LD-AS1, PPP1R13B, CHRNG, C1orf35, ZFP14, TCL1B, VXN, KAZN, LRRC20, AGTRAP, COL4A3, MECP2, CDK5, ARHGEF7, ADISSP, PSAPL1, UGT3A1, ADARB1, ZFP3, POGLUT3, ZSCAN10, RXFP3, NTRK3, KRT80,
CRISPLD1, SLC8B1, DPYSL5, DISP2, CDX2, NEK6, ZCCHC24, KCNK15, IGF2, ZMAT3, PTER, HBM, MUC20, DDX6, MAP3K15, PRODH, HEPACAM, EFR3B, NLGN3, TCF7L1, UCN2, CLIP2, KLHL25, LEPR, GPR88,
CPNE5, HMGCR, CYSRT1, DNAJC24, RP1L1, ETNK2, RABL6, IQSEC3, IRS2, CHERP, YEATS2, GYG2, BMP8A, DPP9, MMAB, FHIP2B, H2AZ2, ITIH5, CLUH, CD300LD, IER5L, EMC10, SCN2A, VWA3B, SACK1H,
SLC6A17, BACH2, KSR2, CASP2, FOXN1, NRL, RLBP1, EFCC1, OTULINL, GPR35, GBGT1, FAM89B, SCN4B, ST3GAL1, CAVIN1, NCS1, SLC12A6, SYT15, PLEKHG4B, TPCN1, SYNRG, CDC42SE1, FCGRT, NFYA, PLIN4,
NET1, APOL4, CHRNA4, KDM7A, GOLGA6C, NFIX, SIGLEC12, MAGI2, COL9A3, NSD2, MAP3K3, OPN1MW, PSME3IP1, AAR2, ISY1, GABRA2, ZC3H4, CTDSP1, ABR, ADCY7, TBX1, TCEANC2, WWC2, RASSF7, TTYH2,
FBXL18, SDHAF1, CNGB1, AKIRIN1, MAFF, TNFRSF11A, GYPE, KCNG1, KLF8, TRIM52, MYO5A, CHD5, BCDIN3D, ADM2, SLC6A20, HSPA5, MED11, VGF, BEND4, OLIG2, PDE1A, SESN2, PAX2, DNAJC27, SLC22A23,
PFKFB2, SH2B1, SHISAL1, ACIN1, KLF12, WIZ, PBX1, LINC03040, AGER, AXIN2, DSC2, USP31, LHX3, CSNK1D, IKZF1, ARHGEF18, ARID3B, KIF1C, C19orf25, TBC1D30, MUSTN1, ZNF747, SHC1, C3orf62, MFAP5,
LRCH2, TLX3, ASCL4, NKX3-1, SEC16B, POMT2, DEXI, WDR45B, KLHL30, MCTP2, VAV2, MRPL49, VPS35L, TRAF3, LIPE, DOK2, HPSE2, GLS, A1CF, SNX8, CTSD, EP400, CDC34, CEP57, ZDHHC7,
JADE1, SELENOI, DIO2, ZNF557, ADARB2, CDT1, RNF224, SLC13A3, CTXN1, ARNT2, KIF24, CHRNB1, RAB31, RDH12, RFX2, DUSP14, SPECC1L, GSC, RER1, ZFP36L2, MOB3A, ULK1, IBA57, TSC1, GCDH,
ADAMTS2, OSCAR, MEOX1, STBD1, TFEB, GGCX, CLSTN1, ZNF575, SOBP, DCP1A, SLC6A1, CDHR5, IL1RAP, ECE1, IL17B, DTX2, MKNK2, VGLL3, EPN2, MFSD12, GATA4, TIMM8A, RHBDD3, BMERB1, SOX18,
ACVR2B, ANPEP, RUNDC1, CTIF, GABRD, SLC2A4RG, HLA-DOB
